GO0001894 tissue homeostasis
Mus musculus, miEAA, miRWalk GO mature

microRNAs (14):
mmu-miR-34b-5p, mmu-miR-29a-3p, mmu-miR-26a-5p, mmu-miR-362-5p, mmu-let-7b-5p, mmu-miR-758-3p, mmu-miR-7b-5p, mmu-miR-223-3p, mmu-miR-425-5p, mmu-miR-149-5p, mmu-miR-145a-5p, mmu-miR-15a-5p, mmu-miR-29b-3p, mmu-miR-124-3p
